Gonadal mitotic phase fetal germ cell, Fetal gonad
Homo sapiens, CellMarker 2.0

Cell Ontology: CL:0000115
Papers: Single-Cell RNA-Seq Analysis Maps Development of Human Germline Cells and Gonadal Niche Interactions. Cell stem cell 2017 (PMID 28457750)
Tissue: Fetal gonad
Condition: normal

Marker genes (306):
- NDUFAB1: single-cell sequencing (PMID 28457750)
- GPX2: single-cell sequencing (PMID 28457750)
- SLC25A16: single-cell sequencing (PMID 28457750)
- LOXL2: single-cell sequencing (PMID 28457750)
- PEG10: single-cell sequencing (PMID 28457750)
- ADD2: single-cell sequencing (PMID 28457750)
- NLRP9: single-cell sequencing (PMID 28457750)
- TRIAP1: single-cell sequencing (PMID 28457750)
- PEBP1: single-cell sequencing (PMID 28457750)
- BAX (BCL2 associated X, apoptosis regulator): single-cell sequencing (PMID 28457750)
- TUFT1 (tuftelin 1): single-cell sequencing (PMID 28457750)
- DPH7: single-cell sequencing (PMID 28457750)
- PODXL: single-cell sequencing (PMID 28457750)
- NT5C2: single-cell sequencing (PMID 28457750)
- SHD: single-cell sequencing (PMID 28457750)
- PKD1L2: single-cell sequencing (PMID 28457750)
- PPP1R14C: single-cell sequencing (PMID 28457750)
- ALPL: single-cell sequencing (PMID 28457750)
- TRAF4: single-cell sequencing (PMID 28457750)
- SBF2-AS1: single-cell sequencing (PMID 28457750)
- HINT1: single-cell sequencing (PMID 28457750)
- RPL27A: single-cell sequencing (PMID 28457750)
- TOR3A: single-cell sequencing (PMID 28457750)
- FBLN5: single-cell sequencing (PMID 28457750)
- TRAM2: single-cell sequencing (PMID 28457750)
- PNMT (phenylethanolamine N-methyltransferase): single-cell sequencing (PMID 28457750)
- ALX4: single-cell sequencing (PMID 28457750)
- TJP3: single-cell sequencing (PMID 28457750)
- RNPEP: single-cell sequencing (PMID 28457750)
- GPRC5C: single-cell sequencing (PMID 28457750)
- DNMBP: single-cell sequencing (PMID 28457750)
- MVB12A: single-cell sequencing (PMID 28457750)
- COL4A2: single-cell sequencing (PMID 28457750)
- ILK: single-cell sequencing (PMID 28457750)
- ESRP1: single-cell sequencing (PMID 28457750)
- APOC1: single-cell sequencing (PMID 28457750)
- ANXA6: single-cell sequencing (PMID 28457750)
- FABP3: single-cell sequencing (PMID 28457750)
- LY6E: single-cell sequencing (PMID 28457750)
- SNRPB: single-cell sequencing (PMID 28457750)
- SLC47A1: single-cell sequencing (PMID 28457750)
- NEU1 (neuraminidase 1): single-cell sequencing (PMID 28457750)
- CYP2S1: single-cell sequencing (PMID 28457750)
- SLC38A7 (solute carrier family 38 member 7): single-cell sequencing (PMID 28457750)
- CD63: single-cell sequencing (PMID 28457750)
- PPP1R3B: single-cell sequencing (PMID 28457750)
- TET1: single-cell sequencing (PMID 28457750)
- SF3B3: single-cell sequencing (PMID 28457750)
- TIMP4: single-cell sequencing (PMID 28457750)
- MRS2: single-cell sequencing (PMID 28457750)
- MYO1C (myosin IC): single-cell sequencing (PMID 28457750)
- FXYD6: single-cell sequencing (PMID 28457750)
- VSIG10 (V-set and immunoglobulin domain containing 10): single-cell sequencing (PMID 28457750)
- MT1X (metallothionein 1X): single-cell sequencing (PMID 28457750)
- AQP3: single-cell sequencing (PMID 28457750)
- OR7E156P: single-cell sequencing (PMID 28457750)
- RPL26: single-cell sequencing (PMID 28457750)
- OGFOD3: single-cell sequencing (PMID 28457750)
- GMPPB: single-cell sequencing (PMID 28457750)
- SLC3A2: single-cell sequencing (PMID 28457750)
- SOCS4: single-cell sequencing (PMID 28457750)
- SH3PXD2A: single-cell sequencing (PMID 28457750)
- SOX15: single-cell sequencing (PMID 28457750)
- CATSPERG (catsper channel auxiliary subunit gamma): single-cell sequencing (PMID 28457750)
- ACP5: single-cell sequencing (PMID 28457750)
- GPHA2: single-cell sequencing (PMID 28457750)
- PYY: single-cell sequencing (PMID 28457750)
- CNPY3: single-cell sequencing (PMID 28457750)
- SLC35A2: single-cell sequencing (PMID 28457750)
- ATP6AP2: single-cell sequencing (PMID 28457750)
- PHLDA3: single-cell sequencing (PMID 28457750)
- RPS3: single-cell sequencing (PMID 28457750)
- SLC25A11: single-cell sequencing (PMID 28457750)
- PIP5K1B: single-cell sequencing (PMID 28457750)
- TENT5B: reported as FAM46B; single-cell sequencing (PMID 28457750)
- SCGB3A2: single-cell sequencing (PMID 28457750)
- PLOD1: single-cell sequencing (PMID 28457750)
- SLC43A1: single-cell sequencing (PMID 28457750)
- NRK: single-cell sequencing (PMID 28457750)
- ABHD14B: single-cell sequencing (PMID 28457750)
- APOE: single-cell sequencing (PMID 28457750)
- MSH6: single-cell sequencing (PMID 28457750)
- ELOVL6: single-cell sequencing (PMID 28457750)
- SNAP23: single-cell sequencing (PMID 28457750)
- MYBL2: single-cell sequencing (PMID 28457750)
- MGST3: single-cell sequencing (PMID 28457750)
- RPS4X: single-cell sequencing (PMID 28457750)
- DLG3: single-cell sequencing (PMID 28457750)
- ARPC1B: single-cell sequencing (PMID 28457750)
- TAF11 (TATA-box binding protein associated factor 11): single-cell sequencing (PMID 28457750)
- SUSD3: single-cell sequencing (PMID 28457750)
- PRELP: single-cell sequencing (PMID 28457750)
- FAM162B: single-cell sequencing (PMID 28457750)
- MEG3: single-cell sequencing (PMID 28457750)
- PLAU: single-cell sequencing (PMID 28457750)
- STOM: single-cell sequencing (PMID 28457750)
- ATOSB: single-cell sequencing (PMID 28457750)
- FRAT2: single-cell sequencing (PMID 28457750)
- RPS8: single-cell sequencing (PMID 28457750)
- NAGA: single-cell sequencing (PMID 28457750)
- SOX13: single-cell sequencing (PMID 28457750)
- HSPA5: single-cell sequencing (PMID 28457750)
- HILPDA: single-cell sequencing (PMID 28457750)
- MCL1: single-cell sequencing (PMID 28457750)
- CLDN6: single-cell sequencing (PMID 28457750)
- SNHG29: reported as LRRC75A-AS1; single-cell sequencing (PMID 28457750)
- ARRB1: single-cell sequencing (PMID 28457750)
- IRGQ: single-cell sequencing (PMID 28457750)
- POLR3K: single-cell sequencing (PMID 28457750)
- NPFF (neuropeptide FF-amide peptide precursor): single-cell sequencing (PMID 28457750)
- ACADS: single-cell sequencing (PMID 28457750)
- PLXNA2: single-cell sequencing (PMID 28457750)
- ATP6V1B1: single-cell sequencing (PMID 28457750)
- ZNF490: single-cell sequencing (PMID 28457750)
- SUSD2: single-cell sequencing (PMID 28457750)
- MUS81: single-cell sequencing (PMID 28457750)
- AARS2: single-cell sequencing (PMID 28457750)
- PLBD1: single-cell sequencing (PMID 28457750)
- GLIPR2: single-cell sequencing (PMID 28457750)
- RPS29: single-cell sequencing (PMID 28457750)
- RPL41: single-cell sequencing (PMID 28457750)
- ATP2A3: single-cell sequencing (PMID 28457750)
- RCC2: single-cell sequencing (PMID 28457750)
- CDC42EP1: single-cell sequencing (PMID 28457750)
- RPL7: single-cell sequencing (PMID 28457750)
- ACE: single-cell sequencing (PMID 28457750)
- ESAM (endothelial cell adhesion molecule): single-cell sequencing (PMID 28457750)
- OTOAP1: single-cell sequencing (PMID 28457750)
- RPL10A: single-cell sequencing (PMID 28457750)
- QPRT: single-cell sequencing (PMID 28457750)
- RPL23: single-cell sequencing (PMID 28457750)
- PSORS1C2: single-cell sequencing (PMID 28457750)
- CD9: single-cell sequencing (PMID 28457750)
- SYT2: single-cell sequencing (PMID 28457750)
- FDXR: single-cell sequencing (PMID 28457750)
- MYCN: single-cell sequencing (PMID 28457750)
- VKORC1: single-cell sequencing (PMID 28457750)
- STARD8: single-cell sequencing (PMID 28457750)
- TFAP2C: single-cell sequencing (PMID 28457750)
- UPP1: single-cell sequencing (PMID 28457750)
- EEF1A1: single-cell sequencing (PMID 28457750)
- TFCP2L1: single-cell sequencing (PMID 28457750)
- NANOS3: single-cell sequencing (PMID 28457750)
- KLRG2: single-cell sequencing (PMID 28457750)
- CDC42EP4: single-cell sequencing (PMID 28457750)
- RPL22: single-cell sequencing (PMID 28457750)
- CD53: single-cell sequencing (PMID 28457750)
- TUBB3: single-cell sequencing (PMID 28457750)
- VRTN: single-cell sequencing (PMID 28457750)
- POU5F1 (POU class 5 homeobox 1): single-cell sequencing (PMID 28457750)
- HNRNPA1: single-cell sequencing (PMID 28457750)
- RPL36A: single-cell sequencing (PMID 28457750)
- SLC7A8: single-cell sequencing (PMID 28457750)
- A4GALT: single-cell sequencing (PMID 28457750)
- AKAP1: single-cell sequencing (PMID 28457750)
- MKRN1: single-cell sequencing (PMID 28457750)
- BOLA3: single-cell sequencing (PMID 28457750)
- RASSF2: single-cell sequencing (PMID 28457750)
- ETV4: single-cell sequencing (PMID 28457750)
- RPL13A (ribosomal protein L13a): single-cell sequencing (PMID 28457750)
- RPS2: single-cell sequencing (PMID 28457750)
- ZNF791: single-cell sequencing (PMID 28457750)
- DSTNP2: single-cell sequencing (PMID 28457750)
- TEAD2: single-cell sequencing (PMID 28457750)
- MVP: single-cell sequencing (PMID 28457750)
- STRA6: single-cell sequencing (PMID 28457750)
- PCED1B: single-cell sequencing (PMID 28457750)
- PDPN: single-cell sequencing (PMID 28457750)
- KIAA2013: single-cell sequencing (PMID 28457750)
- EFEMP1: single-cell sequencing (PMID 28457750)
- PCYOX1: single-cell sequencing (PMID 28457750)
- NPC2: single-cell sequencing (PMID 28457750)
- RAB11FIP1: single-cell sequencing (PMID 28457750)
- CTSL: single-cell sequencing (PMID 28457750)
- DHTKD1: single-cell sequencing (PMID 28457750)
- COL22A1: single-cell sequencing (PMID 28457750)
- TRAPPC5: single-cell sequencing (PMID 28457750)
- DMD: single-cell sequencing (PMID 28457750)
- PPM1N (protein phosphatase, Mg2+/Mn2+ dependent 1N (putative)): single-cell sequencing (PMID 28457750)
- CABYR: single-cell sequencing (PMID 28457750)
- RPS13: single-cell sequencing (PMID 28457750)
- RAB15: single-cell sequencing (PMID 28457750)
- TAGLN3: single-cell sequencing (PMID 28457750)
- LMBR1L: single-cell sequencing (PMID 28457750)
- BEND3: single-cell sequencing (PMID 28457750)
- DHX33: single-cell sequencing (PMID 28457750)
- TRANK1: single-cell sequencing (PMID 28457750)
- ABCB8: single-cell sequencing (PMID 28457750)
- BPHL: single-cell sequencing (PMID 28457750)
- JUP: single-cell sequencing (PMID 28457750)
- TRIM24: single-cell sequencing (PMID 28457750)
- SNRNP25 (small nuclear ribonucleoprotein U11/U12 subunit 25): single-cell sequencing (PMID 28457750)
- MINDY2: reported as FAM63B; single-cell sequencing (PMID 28457750)
- HMGN4: single-cell sequencing (PMID 28457750)
- BSPRY (B-box and SPRY domain containing): single-cell sequencing (PMID 28457750)
- CDX1 (caudal type homeobox 1): single-cell sequencing (PMID 28457750)
- CD81: single-cell sequencing (PMID 28457750)
- ARHGAP1: single-cell sequencing (PMID 28457750)
- CTSA: single-cell sequencing (PMID 28457750)
- RPS15A: single-cell sequencing (PMID 28457750)
- LOC101928103: single-cell sequencing (PMID 28457750)
- CDT1: single-cell sequencing (PMID 28457750)
- TCL1B: single-cell sequencing (PMID 28457750)
- TUBB: single-cell sequencing (PMID 28457750)
- TMEM33: single-cell sequencing (PMID 28457750)
- POGLUT1: single-cell sequencing (PMID 28457750)
- MAVS: single-cell sequencing (PMID 28457750)
- IL12B: single-cell sequencing (PMID 28457750)
- RPL11: single-cell sequencing (PMID 28457750)
- SUMF1 (sulfatase modifying factor 1): single-cell sequencing (PMID 28457750)
- TMEM160: single-cell sequencing (PMID 28457750)
- CDCA7: single-cell sequencing (PMID 28457750)
- FBLIM1: single-cell sequencing (PMID 28457750)
- MMP2: single-cell sequencing (PMID 28457750)
- GDPD2: single-cell sequencing (PMID 28457750)
- DCAF4: single-cell sequencing (PMID 28457750)
- ITM2C (integral membrane protein 2C): single-cell sequencing (PMID 28457750)
- DDIT4: single-cell sequencing (PMID 28457750)
- WNT2B: single-cell sequencing (PMID 28457750)
- ERBB3: single-cell sequencing (PMID 28457750)
- PUDP: reported as HDHD1; single-cell sequencing (PMID 28457750)
- ST6GALNAC1: single-cell sequencing (PMID 28457750)
- SNHG16: single-cell sequencing (PMID 28457750)
- WDR1: single-cell sequencing (PMID 28457750)
- GABARAPL1: single-cell sequencing (PMID 28457750)
- F2R (coagulation factor II thrombin receptor): single-cell sequencing (PMID 28457750)
- LIN28A: single-cell sequencing (PMID 28457750)
- MSH2: single-cell sequencing (PMID 28457750)
- SELENON: reported as SEPN1; single-cell sequencing (PMID 28457750)
- MBP (myelin basic protein): single-cell sequencing (PMID 28457750)
- FUCA1: single-cell sequencing (PMID 28457750)
- PRSS23: single-cell sequencing (PMID 28457750)
- FLVCR2: single-cell sequencing (PMID 28457750)
- BFAR: single-cell sequencing (PMID 28457750)
- CHEK1: single-cell sequencing (PMID 28457750)
- RPS26: single-cell sequencing (PMID 28457750)
- SLC66A3: reported as PQLC3; single-cell sequencing (PMID 28457750)
- KIT: single-cell sequencing (PMID 28457750)
- ZFP42: single-cell sequencing (PMID 28457750)
- FHOD1: single-cell sequencing (PMID 28457750)
- RMND1: single-cell sequencing (PMID 28457750)
- COL4A1: single-cell sequencing (PMID 28457750)
- RAB3B: single-cell sequencing (PMID 28457750)
- FLNA: single-cell sequencing (PMID 28457750)
- ZNF682: single-cell sequencing (PMID 28457750)
- ZNF716: single-cell sequencing (PMID 28457750)
- NANOG: single-cell sequencing (PMID 28457750)
- EXOSC5: single-cell sequencing (PMID 28457750)
- KHDC3L: single-cell sequencing (PMID 28457750)
- NFE2L3: single-cell sequencing (PMID 28457750)
- FNDC5: single-cell sequencing (PMID 28457750)
- CFLAR: single-cell sequencing (PMID 28457750)
- CALR: single-cell sequencing (PMID 28457750)
- TPP1: single-cell sequencing (PMID 28457750)
- MRPL15: single-cell sequencing (PMID 28457750)
- SFRP2: single-cell sequencing (PMID 28457750)
- RASD1: single-cell sequencing (PMID 28457750)
- MTHFD1: single-cell sequencing (PMID 28457750)
- ENC1: single-cell sequencing (PMID 28457750)
- FBLN1: single-cell sequencing (PMID 28457750)
- ZNF589: single-cell sequencing (PMID 28457750)
- HDDC3: single-cell sequencing (PMID 28457750)
- MANSC1: single-cell sequencing (PMID 28457750)
- EMC7 (ER membrane protein complex subunit 7): single-cell sequencing (PMID 28457750)
- DPPA3 (developmental pluripotency associated 3): single-cell sequencing (PMID 28457750)
- DLGAP1-AS2: single-cell sequencing (PMID 28457750)
- CCPG1: single-cell sequencing (PMID 28457750)
- XBP1: single-cell sequencing (PMID 28457750)
- NSMAF: single-cell sequencing (PMID 28457750)
- CHP1: single-cell sequencing (PMID 28457750)
- TMED9: single-cell sequencing (PMID 28457750)
- TXNDC12: single-cell sequencing (PMID 28457750)
- DPPA4: single-cell sequencing (PMID 28457750)
- RPL10: single-cell sequencing (PMID 28457750)
- OXA1L: single-cell sequencing (PMID 28457750)
- CENPA: single-cell sequencing (PMID 28457750)
- HDAC8: single-cell sequencing (PMID 28457750)
- ALDH4A1: single-cell sequencing (PMID 28457750)
- TMSB4X (thymosin beta 4 X-linked): single-cell sequencing (PMID 28457750)
- RAB29: single-cell sequencing (PMID 28457750)
- TUBA1C: single-cell sequencing (PMID 28457750)
- PABIR3: reported as FAM122C; single-cell sequencing (PMID 28457750)
- TCP11L1: single-cell sequencing (PMID 28457750)
- THY1: single-cell sequencing (PMID 28457750)
- METTL27 (methyltransferase like 27): reported as WBSCR27; single-cell sequencing (PMID 28457750)
- AEN: single-cell sequencing (PMID 28457750)
- CCND2: single-cell sequencing (PMID 28457750)
- MDM2: single-cell sequencing (PMID 28457750)
- GLDC: single-cell sequencing (PMID 28457750)
- PNP: single-cell sequencing (PMID 28457750)
- SHPK: single-cell sequencing (PMID 28457750)
- ANKRD26P1: single-cell sequencing (PMID 28457750)
- MLEC: single-cell sequencing (PMID 28457750)
- CNPY2: single-cell sequencing (PMID 28457750)
- GIP: single-cell sequencing (PMID 28457750)
- MEIOB: single-cell sequencing (PMID 28457750)
- EIF3K: single-cell sequencing (PMID 28457750)
- ARL6IP1: single-cell sequencing (PMID 28457750)
- PIM2: single-cell sequencing (PMID 28457750)
- PSME2: single-cell sequencing (PMID 28457750)
- ATG2A: single-cell sequencing (PMID 28457750)
- DPPA5 (developmental pluripotency associated 5): single-cell sequencing (PMID 28457750)
- IFT172: single-cell sequencing (PMID 28457750)
- FAM124B: single-cell sequencing (PMID 28457750)
- RPUSD3: single-cell sequencing (PMID 28457750)
- RRM2: single-cell sequencing (PMID 28457750)
